Organism: Caenorhabditis elegans
Source: Alliance of Genome Resources curated wild-type expression (part 3 of 5)
Further genes annotated only to more specific terms: 651

Genes expressed here, continued:
- ins-3: (Nematoda Life Stage, in situ reporter) PMID:30487179; (Nematoda Life Stage, in situ reporter) PMID:23539137
- pat-4: (Nematoda Life Stage, in situ reporter) PMID:15338614
- syx-6: (Nematoda Life Stage, in situ reporter) PMID:15338614
- C46E10.8: (Nematoda Life Stage, in situ reporter) PMID:17244357
- let-418: (L2 larva Ce, in situ reporter) PMID:22901814; (Nematoda Life Stage, in situ reporter) PMID:15338614
- unc-29: (Nematoda Life Stage, in situ reporter) PMID:21423722
- ZC204.12: (Nematoda Life Stage, in situ reporter) PMID:16777607
- sna-3: (Nematoda Life Stage, in situ reporter) PMID:15338614
- glb-24: (Nematoda Life Stage, in situ reporter) PMID:18844991
- C08G9.2: (Nematoda Life Stage, in situ reporter) PMID:17244357
- fdx-2 (2Fe-2S ferredoxin-type domain-containing protein): (Nematoda Life Stage, in situ reporter) PMID:15338614
- F36D4.5: (Nematoda Life Stage, in situ reporter) PMID:15338614
- rev-1: (Nematoda Life Stage, in situ reporter) PMID:16480708
- phb-2: (Nematoda Life Stage, in situ reporter) PMID:15338614
- snt-2: (Nematoda Life Stage, in situ reporter) PMID:23583549
- tbc-8: (Nematoda Life Stage, in situ reporter) PMID:15338614; (Nematoda Life Stage, in situ reporter) PMID:22654674
- anoh-1: (Nematoda Life Stage, in situ reporter) PMID:26061275
- sox-3: (Nematoda Life Stage, in situ reporter) PMID:15338614
- cnd-1: (Nematoda Life Stage, in situ reporter) PMID:10976055
- gspd-1: (Nematoda Life Stage, in situ reporter) PMID:15338614
- hlh-34: (Nematoda Life Stage, in situ reporter) PMID:15338614
- git-1: (Nematoda Life Stage, in situ reporter) PMID:15338614
- strt-10: (Nematoda Life Stage, in situ reporter) PMID:15338614
- adr-1: (Nematoda Life Stage, in situ reporter) PMID:32314960
- ser-1: (Nematoda Life Stage, in situ reporter) PMID:17082916; (Nematoda Life Stage, in situ reporter) PMID:16291940
- srb-10: (Nematoda Life Stage, in situ reporter) PMID:15338614
- glb-4: (Nematoda Life Stage, in situ reporter) PMID:18844991
- F25B5.6: (Nematoda Life Stage, in situ reporter) PMID:15338614
- crh-2: (Nematoda Life Stage, in situ reporter) PMID:15338614; (Nematoda Life Stage, in situ reporter) PMID:23586691
- srgp-1: (Nematoda Life Stage, immunohistochemistry) PMID:21059849; (Nematoda Life Stage, in situ reporter) PMID:15338614; 1 more
- T08B2.11: (Nematoda Life Stage, in situ reporter) PMID:17244357
- dylt-2: (Nematoda Life Stage, in situ reporter) PMID:15338614
- mir-1821: (Nematoda Life Stage, in situ reporter) PMID:29481550
- pnk-4: (Nematoda Life Stage, in situ reporter) PMID:15338614
- oatr-1: (Nematoda Life Stage, in situ reporter) PMID:15338614
- mir-2: (Nematoda Life Stage, in situ reporter) PMID:18981266
- mksr-1: (Nematoda Life Stage, in situ reporter) PMID:22683808; (Nematoda Life Stage, in situ reporter) PMID:15338614
- ceh-44: (Nematoda Life Stage, in situ reporter) PMID:15338614; (Nematoda Life Stage, in situ reporter) PMID:17244357
- sre-26: (Nematoda Life Stage, in situ reporter) PMID:15338614
- nhr-105: (L3 larva Ce, in situ reporter) PMID:22901814
- R05G6.10: (Nematoda Life Stage, in situ reporter) PMID:24098140
- rpl-28: (Nematoda Life Stage, in situ reporter) PMID:15338614
- ins-7: (Nematoda Life Stage, in situ reporter) PMID:25128585; (Nematoda Life Stage, in situ reporter) PMID:23539137; 1 more
- ced-1: (Nematoda Life Stage, in situ reporter) PMID:11163239
- rpl-7A: (Nematoda Life Stage, in situ reporter) PMID:15338614
- C15C8.4: (Nematoda Life Stage, in situ reporter) PMID:24098140
- uba-1: (Nematoda Life Stage, in situ reporter) PMID:16458514
- nhr-258: (Nematoda Life Stage, in situ reporter) PMID:22683808
- snf-5: (Nematoda Life Stage, in situ reporter) PMID:15338614
- gst-10: (Nematoda Life Stage, in situ reporter) PMID:15338614
- srv-4: (Nematoda Life Stage, in situ reporter) PMID:15338614
- srab-12: (Nematoda Life Stage, in situ reporter) PMID:15338614
- F41E7.9: (Nematoda Life Stage, in situ reporter) PMID:15338614
- eor-2 (EOR-2): (Nematoda Life Stage, in situ reporter) PMID:15355793
- daf-16: (Nematoda Life Stage, in situ reporter) PMID:16458514; (Nematoda Life Stage, in situ reporter) PMID:29493066
- perm-5: (Nematoda Life Stage, in situ reporter) PMID:16480708
- ift-139 (Tetratricopeptide repeat protein 21 homolog): (Nematoda Life Stage, in situ reporter) PMID:22683808
- add-1: (Nematoda Life Stage, in situ reporter) PMID:15338614
- sra-35: (Nematoda Life Stage, in situ reporter) PMID:15338614
- mir-268: (Nematoda Life Stage, in situ reporter) PMID:18981266
- Y73F8A.5 (uncharacterized protein): (Nematoda Life Stage, in situ reporter) PMID:15338614
- pes-7: (Nematoda Life Stage, in situ reporter) PMID:15338614
- stn-1: (Nematoda Life Stage, in situ reporter) PMID:15338614
- dhhc-12: (Nematoda Life Stage, in situ reporter) PMID:17244357
- Y58A7A.4: (Nematoda Life Stage, in situ reporter) PMID:16480708
- egl-3: (Nematoda Life Stage, in situ reporter) PMID:15338614; (Nematoda Life Stage, immunohistochemistry) PMID:11717360
- ZK795.3: (Nematoda Life Stage, in situ reporter) PMID:15338614
- erp-44.1: (Nematoda Life Stage, in situ reporter) PMID:15338614
- wdr-5.1: (Nematoda Life Stage, in situ reporter) PMID:17967446
- ZK829.7: (Nematoda Life Stage, in situ reporter) PMID:15338614
- nhr-6: (Nematoda Life Stage, in situ reporter) PMID:33184226
- amx-2: (Nematoda Life Stage, in situ reporter) PMID:25978500; (Nematoda Life Stage, in situ reporter) PMID:28213524
- cpar-1: (L3 larva Ce, in situ reporter) PMID:22901814
- syf-3: (Nematoda Life Stage, in situ reporter) PMID:15338614
- unc-53: (Nematoda Life Stage, immunohistochemistry) PMID:19168673; (Nematoda Life Stage, in situ reporter) PMID:19168673
- pkn-1: (Nematoda Life Stage, in situ reporter) PMID:15338614
- zip-5: (Nematoda Life Stage, in situ reporter) PMID:17244357
- daf-5: (Nematoda Life Stage, in situ reporter) PMID:14992718; (Nematoda Life Stage, in situ reporter) PMID:14681186
- gid-8: (Nematoda Life Stage, in situ reporter) PMID:21611156; (Nematoda Life Stage, in situ reporter) PMID:15338614
- erd-2.1: (Nematoda Life Stage, in situ reporter) PMID:15338614
- rfgp-2: (Nematoda Life Stage, in situ reporter) PMID:15338614
- srt-27 (Serpentine Receptor, class T): (Nematoda Life Stage, in situ reporter) PMID:15338614
- grh-1: (larva Ce, expression assay) PMID:36688410
- ceh-88: (Nematoda Life Stage, in situ reporter) PMID:17244357; (Nematoda Life Stage, in situ reporter) PMID:15338614
- gpi-1: (Nematoda Life Stage, in situ reporter) PMID:15338614
- picd-1: (adult Ce, in situ reporter) PMID:35835800
- rps-23: (Nematoda Life Stage, in situ reporter) PMID:15338614
- sknr-1: (Nematoda Life Stage, in situ reporter) PMID:15338614; (Nematoda Life Stage, in situ reporter) PMID:17244357
- nlp-6: (Nematoda Life Stage, in situ reporter) PMID:10676452; (Nematoda Life Stage, in situ reporter) PMID:11717458
- dsh-1: (Nematoda Life Stage, in situ reporter) PMID:21912529; (Nematoda Life Stage, in situ reporter) PMID:15338614
- ife-4: (Nematoda Life Stage, in situ reporter) PMID:15338614
- dhc-1 (Dynein heavy chain, cytoplasmic): (Nematoda Life Stage, in situ reporter) PMID:15338614
- zig-8: (Nematoda Life Stage, in situ reporter) PMID:15338614
- pifk-1B: (Nematoda Life Stage, in situ reporter) PMID:15338614
- pole-3: (Nematoda Life Stage, in situ reporter) PMID:17244357
- trxr-2: (Nematoda Life Stage, in situ reporter) PMID:15338614; (Nematoda Life Stage, in situ reporter) PMID:22220943; 1 more
- cdgs-1: (Nematoda Life Stage, in situ reporter) PMID:15338614
- nhr-50: (Nematoda Life Stage, in situ reporter) PMID:15338614
- ces-1: (L2 larva Ce, in situ reporter) PMID:22901814; (L1 larva Ce, in situ reporter) PMID:22901814
- mtch-1: (Nematoda Life Stage, in situ reporter) PMID:15338614
- vab-7: (Nematoda Life Stage, immunohistochemistry) PMID:11861469
- sre-31: (Nematoda Life Stage, in situ reporter) PMID:15338614
- Y61A9LA.10: (Nematoda Life Stage, in situ reporter) PMID:15338614
- unc-122: (Nematoda Life Stage, in situ reporter) PMID:15338614
- kcnl-1 (Calmodulin-binding domain-containing protein): (Nematoda Life Stage, expression assay) PMID:33536214
- kin-29: (Nematoda Life Stage, expression assay) PMID:32550493
- glb-13: (Nematoda Life Stage, in situ reporter) PMID:18844991
- sox-2: (Nematoda Life Stage, in situ reporter) PMID:15338614
- gldi-7: (Nematoda Life Stage, in situ reporter) PMID:15338614
- ceh-87: (Nematoda Life Stage, in situ reporter) PMID:17244357
- gap-2: (Nematoda Life Stage, in situ reporter) PMID:9619631
- akt-1: (all stages Ce, in situ reporter) PMID:31907982; (Nematoda Life Stage, in situ reporter) PMID:9716402
- dmd-10: (Nematoda Life Stage, in situ reporter) PMID:17244357
- nhr-152: (Nematoda Life Stage, in situ reporter) PMID:17244357
- D2030.7: (Nematoda Life Stage, in situ reporter) PMID:17244357
- Y105E8A.1: (Nematoda Life Stage, in situ reporter) PMID:15338614
- mir-252: (Nematoda Life Stage, in situ reporter) PMID:18981266
- ampd-1: (Nematoda Life Stage, in situ reporter) PMID:15338614
- gob-1: (Nematoda Life Stage, in situ reporter) PMID:16197937
- ucp-4: (larva Ce, in situ reporter) PMID:27646689; (fully-elongated embryo Ce, in situ reporter) PMID:27646689; 5 more
- apa-2: (Nematoda Life Stage, in situ reporter) PMID:16049479
- C36E8.4: (Nematoda Life Stage, in situ reporter) PMID:15338614
- F33H2.3 (Acidic leucine-rich nuclear phosphoprotein 32-related protein 1): (Nematoda Life Stage, in situ reporter) PMID:15338614
- F38E9.1: (Nematoda Life Stage, in situ reporter) PMID:15338614
- ins-12: (Nematoda Life Stage, in situ reporter) PMID:23539137
- spat-3: (Nematoda Life Stage, in situ reporter) PMID:15338614
- lin-15B: (L1 larva Ce, in situ reporter) PMID:22901814
- srg-7 (Serpentine receptor class gamma-7): (Nematoda Life Stage, in situ reporter) PMID:15338614
- ins-14: (Nematoda Life Stage, in situ reporter) PMID:23539137
- skat-1: (Nematoda Life Stage, in situ reporter) PMID:24204312
- srh-281: (Nematoda Life Stage, in situ reporter) PMID:15338614
- acd-2: (Nematoda Life Stage, in situ reporter) PMID:36342909
- srz-1: (Nematoda Life Stage, in situ reporter) PMID:15338614
- exos-1: (Nematoda Life Stage, in situ reporter) PMID:15338614
- aakg-1: (Nematoda Life Stage, in situ reporter) PMID:15338614
- mec-9: (Nematoda Life Stage, in situ reporter) PMID:8562083
- rpl-24 (Large ribosomal subunit protein eL24): (Nematoda Life Stage, in situ reporter) PMID:15338614
- crtc-1: (Nematoda Life Stage, in situ reporter) PMID:21331044
- gsp-1: (Nematoda Life Stage, in situ reporter) PMID:15338614
- psa-3: (Nematoda Life Stage, in situ reporter) PMID:16824957
- sur-6: (Nematoda Life Stage, in situ reporter) PMID:15338614
- endu-2 (EndoU domain-containing protein): (Nematoda Life Stage, in situ reporter) PMID:33627668
- sdz-12: (Nematoda Life Stage, in situ reporter) PMID:17244357
- gakh-1: (L3 larva Ce, in situ reporter) PMID:29301909; (Nematoda Life Stage, in situ reporter) PMID:16049479
- srxa-5: (Nematoda Life Stage, in situ reporter) PMID:19875417
- che-13: (Nematoda Life Stage, in situ reporter) PMID:22683808
- cebp-1: (Nematoda Life Stage, in situ reporter) PMID:17244357
- abts-4: (Nematoda Life Stage, in situ reporter) PMID:15338614
- dsc-1: (Nematoda Life Stage, in situ reporter) PMID:15338614; (Nematoda Life Stage, in situ reporter) PMID:17244357
- kdin-1: (Nematoda Life Stage, in situ reporter) PMID:15338614
- pha-2: (Nematoda Life Stage, in situ reporter) PMID:15282157
- ceh-58: (Nematoda Life Stage, in situ reporter) PMID:17244357
- ceh-6 (Homeobox protein ceh-6): (Nematoda Life Stage, in situ reporter) PMID:17244357
- glrx-21: (Nematoda Life Stage, in situ reporter) PMID:15338614
- lin-39: (Nematoda Life Stage, in situ reporter) PMID:21177963
- glb-17: (Nematoda Life Stage, in situ reporter) PMID:18844991
- tap-1: (Nematoda Life Stage, in situ reporter) PMID:16049479; (Nematoda Life Stage, in situ reporter) PMID:15338614
- pop-1 (Protein pop-1): (Nematoda Life Stage, in situ reporter) PMID:17244357
- nhr-67: (Nematoda Life Stage, in situ reporter) PMID:17465684; (Nematoda Life Stage, in situ reporter) PMID:21718694; 2 more
- sre-43: (Nematoda Life Stage, in situ reporter) PMID:15338614
- srw-103: (Nematoda Life Stage, in situ reporter) PMID:15338614
- str-90: (Nematoda Life Stage, in situ reporter) PMID:15338614
- agr-1: (Nematoda Life Stage, in situ reporter) PMID:15338614
- syx-2: (Nematoda Life Stage, in situ reporter)
- bre-1: (Nematoda Life Stage, in situ reporter) PMID:18458060; (Nematoda Life Stage, in situ reporter) PMID:15338614
- Y55D9A.2: (Nematoda Life Stage, in situ reporter) PMID:15338614
- rund-1: (Nematoda Life Stage, in situ reporter) PMID:15338614
- noa-1: (Nematoda Life Stage, in situ reporter) PMID:15338614
- K07F5.16: (Nematoda Life Stage, in situ reporter) PMID:24098140
- ins-39: (Nematoda Life Stage, in situ reporter) PMID:23539137
- mir-54: (Nematoda Life Stage, in situ reporter) PMID:18981266
- rom-1: (Nematoda Life Stage, in situ reporter) PMID:15338614
- lin-11: (Nematoda Life Stage, in situ reporter) PMID:17244357; (Nematoda Life Stage, in situ reporter) PMID:12736204; 2 more
- akir-1: (Nematoda Life Stage, in situ reporter) PMID:30036395; (Nematoda Life Stage, in situ reporter) PMID:15338614
- unc-44: (Nematoda Life Stage, in situ reporter) PMID:15338614
- npr-11: (Nematoda Life Stage, in situ reporter) PMID:32576621
- obr-4: (Nematoda Life Stage, in situ reporter) PMID:15338614
- ref-2: (Nematoda Life Stage, in situ reporter) PMID:23586691
- nduf-7: (Nematoda Life Stage, in situ reporter) PMID:15338614
- dnj-9: (Nematoda Life Stage, in situ reporter) PMID:15338614
- osg-1: (Nematoda Life Stage, in situ reporter) PMID:25527286
- ztf-11: (Nematoda Life Stage, in situ reporter) PMID:11997343
- lgg-1: (Nematoda Life Stage, in situ reporter) PMID:21611156
- C01G6.4: (Nematoda Life Stage, in situ reporter) PMID:17612406
- nhr-214: (Nematoda Life Stage, in situ reporter) PMID:17244357
- flp-21: (Nematoda Life Stage, in situ reporter) PMID:15338614
- fax-1: (Nematoda Life Stage, in situ reporter) PMID:15338614; (Nematoda Life Stage, in situ reporter) PMID:17244357
- unc-62 (Homeobox protein unc-62): (Nematoda Life Stage, in situ reporter) PMID:23586691
- apr-1 (Adenomatous polyposis coli protein;Adenomatous polyposis coli protein-related protein 1): (Nematoda Life Stage, immunohistochemistry) PMID:10766743
- metl-1: (Nematoda Life Stage, in situ reporter) PMID:15338614
- rgl-1: (Nematoda Life Stage, in situ reporter) PMID:15338614
- unc-7: (Nematoda Life Stage, in situ reporter) PMID:32923588; (Nematoda Life Stage, immunohistochemistry) PMID:12064609
- tsp-7 (Tetraspanin): (Nematoda Life Stage, in situ reporter) PMID:15780142; (Nematoda Life Stage, in situ reporter) PMID:17612406
- sgk-1: (all stages Ce, in situ reporter) PMID:26115433
- nhr-3: (Nematoda Life Stage, in situ reporter) PMID:17244357; (Nematoda Life Stage, in situ reporter) PMID:18284693
- str-85: (Nematoda Life Stage, in situ reporter) PMID:29293491
- daf-8: (Nematoda Life Stage, in situ reporter) PMID:20081192
- mvk-1: (Nematoda Life Stage, in situ reporter) PMID:15338614
- shn-1: (Nematoda Life Stage, in situ reporter) PMID:26291158
- mam-8 (MAM domain-containing protein): (Nematoda Life Stage, in situ reporter) PMID:17244357
- gtr-1: (Nematoda Life Stage, in situ reporter) PMID:23554491
- sre-18 (Serpentine Receptor, class E (Epsilon)): (Nematoda Life Stage, in situ reporter) PMID:15338614
- hasp-1: (Nematoda Life Stage, in situ reporter) PMID:18629017
- R12E2.13: (Nematoda Life Stage, in situ reporter) PMID:15338614
- mab-3: (Nematoda Life Stage, in situ reporter) PMID:11003845
- npr-28: (Nematoda Life Stage, in situ reporter) PMID:29120414
- mec-10: (Nematoda Life Stage, in situ reporter) PMID:20512132
- gld-1: (Nematoda Life Stage, in situ reporter) PMID:24258276
- coel-1: (Nematoda Life Stage, in situ reporter) PMID:24098140
- aipl-1: (Nematoda Life Stage, in situ reporter) PMID:21551072
- ppk-1: (Nematoda Life Stage, in situ reporter) PMID:15338614
- smk-1: (Nematoda Life Stage, in situ reporter) PMID:16530049; (Nematoda Life Stage, immunohistochemistry) PMID:16530049; 1 more
- ztf-8 (C2H2-type domain-containing protein): (Nematoda Life Stage, in situ reporter) PMID:17244357; (Nematoda Life Stage, in situ reporter) PMID:16777607
- dre-1: (Nematoda Life Stage, in situ reporter) PMID:17336909
- acr-8: (Nematoda Life Stage, in situ reporter) PMID:15990870; (Nematoda Life Stage, in situ reporter) PMID:17941711
- nhr-41: (Nematoda Life Stage, in situ reporter) PMID:14738886
- lea-1: (Nematoda Life Stage, in situ reporter) PMID:16480708
- sre-30: (Nematoda Life Stage, in situ reporter) PMID:15338614; (Nematoda Life Stage, in situ reporter) PMID:29293491
- trx-4: (Nematoda Life Stage, in situ reporter) PMID:15338614
- mir-265: (Nematoda Life Stage, in situ reporter) PMID:18981266
- hsp-16.21: (Nematoda Life Stage, in situ reporter) PMID:12606046
- ufbp-1: (Nematoda Life Stage, in situ reporter) PMID:23449979
- nas-11: (Nematoda Life Stage, in situ reporter) PMID:15338614
- sre-29: (Nematoda Life Stage, in situ reporter) PMID:15338614
- arf-1: (Nematoda Life Stage, in situ reporter) PMID:17712020; (Nematoda Life Stage, in situ reporter) PMID:15338614
- tiam-1: (Nematoda Life Stage, in situ reporter) PMID:15338614; (Nematoda Life Stage, in situ reporter) PMID:22570618
- unc-71 (Disintegrin and metalloproteinase domain-containing protein unc-71): (Nematoda Life Stage, in situ reporter) PMID:12783787
- ift-81: (Nematoda Life Stage, in situ reporter) PMID:15338614
- srx-105: (Nematoda Life Stage, in situ reporter) PMID:15338614
- ceh-90: (L2 larva Ce, in situ reporter) PMID:22901814; (Nematoda Life Stage, in situ reporter) PMID:17244357
- asp-18: (Nematoda Life Stage, in situ reporter) PMID:15338614
- che-11 (WD_REPEATS_REGION domain-containing protein): (Nematoda Life Stage, in situ reporter) PMID:22683808
- gst-38: (Nematoda Life Stage, in situ reporter) PMID:15338614
- ztf-18: (Nematoda Life Stage, in situ reporter) PMID:17244357
- atgl-1: (Nematoda Life Stage, in situ reporter) PMID:15338614
- unc-26: (Nematoda Life Stage, in situ reporter) PMID:15338614
- daf-41: (Nematoda Life Stage, in situ reporter) PMID:15338614; (Nematoda Life Stage, in situ reporter) PMID:21611156
- C55H1.1: (Nematoda Life Stage, in situ reporter) PMID:15338614
- nfi-1: (Nematoda Life Stage, in situ reporter) PMID:16242019
- abl-1: (Nematoda Life Stage, in situ reporter) PMID:17612406
- srab-4: (Nematoda Life Stage, in situ reporter) PMID:15338614
- cap-1: (Nematoda Life Stage, in situ reporter) PMID:15338614
- sri-28 (Serpentine Receptor, class H): (Nematoda Life Stage, in situ reporter) PMID:15338614
- ncl-1: (Nematoda Life Stage, in situ reporter) PMID:15338614
- eif-3.H: (Nematoda Life Stage, in situ reporter) PMID:15338614
- ceh-75: (Nematoda Life Stage, in situ reporter) PMID:17244357
- acl-8: (Nematoda Life Stage, in situ reporter) PMID:15338614
- tab-1: (Nematoda Life Stage, in situ reporter) PMID:17244357
- toe-4: (Nematoda Life Stage, in situ reporter) PMID:15338614
- acc-4: (Nematoda Life Stage, in situ reporter) PMID:17612406
- mir-48: (Nematoda Life Stage, in situ reporter) PMID:18981266
- slc-5A12: (Nematoda Life Stage, in situ reporter) PMID:15338614
- pcyt-1: (Nematoda Life Stage, in situ reporter) PMID:15338614
- tsg-101: (Nematoda Life Stage, in situ reporter) PMID:15338614
- srxa-8 (G_PROTEIN_RECEP_F1_2 domain-containing protein): (Nematoda Life Stage, in situ reporter) PMID:15338614
- srj-27: (Nematoda Life Stage, in situ reporter) PMID:29293491
- pry-1: (Nematoda Life Stage, in situ reporter) PMID:12023307
- egl-2: (Nematoda Life Stage, in situ reporter) PMID:15338614
- tyra-3: (Nematoda Life Stage, in situ reporter) PMID:17082916; (Nematoda Life Stage, in situ reporter) PMID:14568548; 2 more
- ccr-4: (Nematoda Life Stage, in situ reporter) PMID:16458514
- fos-1: (L3 larva Ce, in situ reporter) PMID:22901814; (Nematoda Life Stage, in situ reporter) PMID:17244357
- mir-792: (Nematoda Life Stage, in situ reporter) PMID:29481550
- imph-1: (Nematoda Life Stage, in situ reporter) PMID:15338614
- daf-18: (Nematoda Life Stage, immunohistochemistry) PMID:19853560
- glna-3: (Nematoda Life Stage, in situ reporter) PMID:24243022; (Nematoda Life Stage, in situ reporter) PMID:28775361
- soap-1: (Nematoda Life Stage, in situ reporter) PMID:15338614
- paa-1: (Nematoda Life Stage, in situ reporter) PMID:15338614
- dsh-2: (Nematoda Life Stage, in situ reporter) PMID:15338614
- cest-31: (Nematoda Life Stage, in situ reporter) PMID:15338614
- nfki-1: (L1 larva Ce, expression assay) PMID:32999373
- F38A5.2: (Nematoda Life Stage, in situ reporter) PMID:15338614
- lin-10: (Nematoda Life Stage, in situ reporter) PMID:15338614
- Y32H12A.8: (Nematoda Life Stage, in situ reporter) PMID:15338614
- unc-77: (Nematoda Life Stage, in situ reporter) PMID:17612406; (Nematoda Life Stage, in situ reporter) PMID:15780142; 1 more
- irg-4: (Nematoda Life Stage, in situ reporter) PMID:17526726
- F23H11.4: (Nematoda Life Stage, in situ reporter) PMID:16049479
- elt-3: (Nematoda Life Stage, in situ reporter) PMID:21177963
- eif-6 (Eukaryotic translation initiation factor 6): (Nematoda Life Stage, in situ reporter) PMID:15338614
- ceh-57: (Nematoda Life Stage, in situ reporter) PMID:17244357; (Nematoda Life Stage, in situ reporter) PMID:15338614
- madd-4: (Nematoda Life Stage, in situ reporter) PMID:22014523; (Nematoda Life Stage, in situ reporter) PMID:15338614
- ceh-62: (Nematoda Life Stage, in situ reporter) PMID:17244357; (Nematoda Life Stage, in situ reporter) PMID:15338614
- Y54G11A.7: (Nematoda Life Stage, in situ reporter) PMID:15338614
- rsbp-1: (Nematoda Life Stage, in situ reporter) PMID:22629462; (Nematoda Life Stage, in situ reporter) PMID:21611156; 1 more
- slc-25A37: (Nematoda Life Stage, in situ reporter) PMID:15338614
- enol-1: (Nematoda Life Stage, in situ reporter) PMID:15338614
- lag-2: (Nematoda Life Stage, in situ reporter) PMID:28811311; (Nematoda Life Stage, in situ reporter) PMID:21549604
- wdr-23: (Nematoda Life Stage, in situ reporter) PMID:19273594; (Nematoda Life Stage, in situ reporter) PMID:15338614
- hosl-1 (Hormone-sensitive lipase): (Nematoda Life Stage, in situ reporter) PMID:15338614
- fntb-1: (Nematoda Life Stage, in situ reporter) PMID:27300162
- lev-10 (CUB domain-containing protein): (Nematoda Life Stage, in situ reporter) PMID:35585325
- dhhc-6: (Nematoda Life Stage, in situ reporter) PMID:15338614
- nhr-22 (Nuclear hormone receptor family member nhr-22): (Nematoda Life Stage, in situ reporter) PMID:10545240; (Nematoda Life Stage, in situ reporter) PMID:15338614
- mir-270: (Nematoda Life Stage, in situ reporter) PMID:18981266
- acbp-6 (ACB domain-containing protein): (Nematoda Life Stage, in situ reporter) PMID:15338614
- sre-21: (Nematoda Life Stage, in situ reporter) PMID:15338614
- mrp-7: (Nematoda Life Stage, in situ reporter) PMID:15338614; (Nematoda Life Stage, in situ reporter) PMID:24266639
- C50C3.5: (Nematoda Life Stage, in situ reporter) PMID:15338614
- prkl-1: (Nematoda Life Stage, in situ reporter) PMID:21912529
- pgp-15: (Nematoda Life Stage, in situ reporter) PMID:15522294
- Y73E7A.3: (Nematoda Life Stage, in situ reporter) PMID:15338614
- bre-3: (Nematoda Life Stage, in situ reporter) PMID:15489328
- npr-21: (Nematoda Life Stage, in situ reporter) PMID:17244357
- shc-1: (Nematoda Life Stage, in situ reporter) PMID:15338614; (Nematoda Life Stage, in situ reporter) PMID:18832074
- grk-2 (G protein-coupled receptor kinase 2): (Nematoda Life Stage, in situ reporter) PMID:28968387
- ttm-1: (Nematoda Life Stage, in situ reporter) PMID:23717214
- srh-210: (Nematoda Life Stage, in situ reporter) PMID:29293491
- hel-1: (Nematoda Life Stage, in situ reporter) PMID:15338614
- stl-1: (Nematoda Life Stage, in situ reporter) PMID:24385935
- oxy-5: (Nematoda Life Stage, in situ reporter) PMID:21156009
- denn-4: (Nematoda Life Stage, in situ reporter) PMID:15338614
- dgtr-1: (Nematoda Life Stage, in situ reporter) PMID:21611156; (Nematoda Life Stage, in situ reporter) PMID:15338614
- mir-51: (Nematoda Life Stage, in situ reporter) PMID:18981266; (Nematoda Life Stage, in situ reporter) PMID:20421599
- sid-3: (Nematoda Life Stage, in situ reporter) PMID:24098140
- bbs-5 (BBSome complex member bbs-5): (Nematoda Life Stage, in situ reporter) PMID:15338614; (Nematoda Life Stage, in situ reporter) PMID:22683808
- srr-8: (Nematoda Life Stage, in situ reporter) PMID:29293491
- tbh-1: (Nematoda Life Stage, in situ reporter) PMID:15338614
- apm-3: (Nematoda Life Stage, in situ reporter) PMID:15338614
- nonu-1: (Nematoda Life Stage, in situ reporter) PMID:15338614
- nol-6: (Nematoda Life Stage, in situ reporter) PMID:15338614
- mgrn-1 (RING-type E3 ubiquitin transferase): (Nematoda Life Stage, in situ reporter) PMID:15338614
- Y57G11C.20: (Nematoda Life Stage, in situ reporter) PMID:15338614
- spk-1: (Nematoda Life Stage, in situ reporter) PMID:15338614
- gss-1: (Nematoda Life Stage, in situ reporter) PMID:15338614
- ifta-1: (Nematoda Life Stage, in situ reporter) PMID:15338614
- cul-5: (Nematoda Life Stage, in situ reporter) PMID:15338614
- ced-12: (Nematoda Life Stage, in situ reporter) PMID:15338614
- nhr-213: (Nematoda Life Stage, in situ reporter) PMID:17244357
- T28C6.7: (Nematoda Life Stage, in situ reporter) PMID:15338614
- phip-1: (Nematoda Life Stage, in situ reporter) PMID:15338614
- med-1 (GATA-type domain-containing protein): (Nematoda Life Stage, in situ reporter) PMID:17244357
- dyf-3: (Nematoda Life Stage, in situ reporter) PMID:15338614; (Nematoda Life Stage, in situ reporter) PMID:22683808
- srr-10 (Serpentine Receptor, class R): (Nematoda Life Stage, in situ reporter) PMID:29293491; (Nematoda Life Stage, in situ reporter) PMID:28108553
- bam-2: (Nematoda Life Stage, in situ reporter) PMID:14551437
- vig-1: (Nematoda Life Stage, in situ reporter) PMID:15338614
- srb-16: (Nematoda Life Stage, in situ reporter) PMID:29293491; (Nematoda Life Stage, in situ reporter) PMID:15338614; 1 more
- C16C10.4: (Nematoda Life Stage, in situ reporter) PMID:15338614
- gbb-1: (Nematoda Life Stage, in situ reporter) PMID:27138642
- Y43F4A.1: (Nematoda Life Stage, in situ reporter) PMID:15338614
- ccb-2: (Nematoda Life Stage, in situ reporter) PMID:21878625
- Y45G12C.10: (Nematoda Life Stage, in situ reporter) PMID:15338614
- mct-6: (Nematoda Life Stage, in situ reporter) PMID:15338614
- ZK792.7: (Nematoda Life Stage, in situ reporter) PMID:17848203
- Y41D4A.4: (Nematoda Life Stage, in situ reporter) PMID:15338614
- pld-1: (Nematoda Life Stage, in situ reporter) PMID:15338614
- peli-1: (Nematoda Life Stage, in situ reporter) PMID:15338614
- degt-1: (Nematoda Life Stage, in situ reporter) PMID:20512132
- srt-8: (Nematoda Life Stage, in situ reporter) PMID:15338614
- lrp-2: (Nematoda Life Stage, in situ reporter) PMID:15338614
- T27F6.6: (Nematoda Life Stage, in situ reporter) PMID:15338614
- ztf-22: (Nematoda Life Stage, in situ reporter) PMID:17244357
- F37B4.10 (C2H2-type domain-containing protein): (Nematoda Life Stage, in situ reporter) PMID:17244357
- mir-237: (Nematoda Life Stage, in situ reporter) PMID:18981266
- mab-5: (Nematoda Life Stage, in situ reporter) PMID:17244357
- nkb-1: (Nematoda Life Stage, in situ reporter) PMID:24098140
- srbc-48: (Nematoda Life Stage, in situ reporter) PMID:32433971
- grl-3: (Nematoda Life Stage, in situ reporter) PMID:15338614
- srx-108: (Nematoda Life Stage, in situ reporter) PMID:29293491; (Nematoda Life Stage, in situ reporter) PMID:15338614
- sra-28: (Nematoda Life Stage, in situ reporter) PMID:15338614
- tli-1: (Nematoda Life Stage, in situ reporter) PMID:15338614
- spp-10: (Nematoda Life Stage, in situ reporter) PMID:15338614
- act-3: (Nematoda Life Stage, in situ reporter) PMID:15338614
- pmr-1 (Calcium-transporting ATPase): (Nematoda Life Stage, in situ reporter) PMID:15338614
- shl-1: (Nematoda Life Stage, in situ reporter) PMID:15338614
- F26A1.7: (Nematoda Life Stage, in situ reporter) PMID:15338614
- rps-4: (Nematoda Life Stage, in situ reporter) PMID:15338614
- lgc-4 (Ligand-gated ion channel 4): (Nematoda Life Stage, in situ reporter) PMID:34549172
- tlp-1: (Nematoda Life Stage, in situ reporter) PMID:11880358; (Nematoda Life Stage, in situ reporter) PMID:17244357
- ostd-1: (Nematoda Life Stage, in situ reporter) PMID:15338614
- unc-73: (Nematoda Life Stage, in situ reporter) PMID:15338614
- rtfo-1: (Nematoda Life Stage, in situ reporter) PMID:15338614; (Nematoda Life Stage, in situ reporter) PMID:21611156
- abcf-3: (Nematoda Life Stage, in situ reporter) PMID:25101958
- grp-1: (Nematoda Life Stage, in situ reporter) PMID:15338614
- tin-44: (Nematoda Life Stage, in situ reporter) PMID:15338614
- gpa-12 (Guanine nucleotide-binding protein alpha-12 subunit): (Nematoda Life Stage, in situ reporter) PMID:14657363
- R144.10: (Nematoda Life Stage, in situ reporter) PMID:15338614
- pdhk-2 (putative): (Nematoda Life Stage, in situ reporter) PMID:16049479; (Nematoda Life Stage, in situ reporter) PMID:22848591
- scrm-3: (Nematoda Life Stage, in situ reporter) PMID:17612406; (Nematoda Life Stage, in situ reporter) PMID:15338614
- tbx-2: (adult Ce, in situ reporter) PMID:25873636; (Nematoda Life Stage, in situ reporter) PMID:23933492; 3 more
- parg-1: (Nematoda Life Stage, in situ reporter) PMID:15338614; (Nematoda Life Stage, in situ reporter) PMID:17188026
- lin-29: (Nematoda Life Stage, expression assay) PMID:30599092; (Nematoda Life Stage, immunohistochemistry) PMID:8756296
- hrg-13: (Nematoda Life Stage, in situ reporter) PMID:15338614
- rol-3: (Nematoda Life Stage, in situ reporter) PMID:15338614
- hex-2: (Nematoda Life Stage, in situ reporter) PMID:17636254
- ape-1: (larva Ce, in situ reporter) PMID:20226563; (adult Ce, in situ reporter) PMID:20226563
- hmg-1.1: (Nematoda Life Stage, in situ reporter) PMID:16777607
- glb-21: (Nematoda Life Stage, in situ reporter) PMID:18844991
- rps-15A (Ribosomal Protein, Small subunit): (Nematoda Life Stage, in situ reporter) PMID:15338614
- ccm-3: (Nematoda Life Stage, in situ reporter) PMID:15338614

Structure: head neuron
neuron with its cell body situated in the head, excluding the pharynx.
Identifier: WBbt:0006751
Parent terms: is a neuron; part of head
Child terms with annotated genes: BAGR (85); BAGL (85); AWCR (130); AWCL (130); AWBR (111); AWBL (112); AWAR (92); AWAL (93); AVL (39); AVKR (53); AVKL (52); AVJR (46); AVJL (46); AVHR (40); AVHL (40); AVER (65); AVEL (65); AVDR (62); AVDL (62); AVBR (57); AVBL (57); AVAR (95); AVAL (95); AUAR (54); AUAL (55); ASKR (175); ASKL (177); ASJR (142); ASJL (144); ASIR (262); ASIL (262); ASHR (166); ASHL (167); ASGR (98); ASGL (99); ASER (165); ASEL (167); RIML (58); AQR (69); RIH (42); RID (58); RICR (55); RICL (55); RIBR (46); ALA (58); RIBL (46); AIZR (47); RIAR (47); AIZL (47); RIAL (48); AIYR (125); AIYL (126); AINR (47); AINL (47); AIMR (62); AIML (62); AIBR (50); AIBL (50); AIAR (50); AIAL (50)
